Organism: Drosophila melanogaster
Source: Gene Ontology annotations
Aspect: cellular component
Evidence codes: IBA biological aspect of ancestor

Genes annotated directly (1):
- bcn92 (bcn92): part of, IBA

Further genes annotated to more specific terms (4):
- fh (frataxin)
- IscU (Iron-sulfur cluster assembly enzyme)
- ND-ACP (NADH dehydrogenase (ubiquinone) acyl carrier protein)
- Nfs1

GO term: L-cysteine desulfurase complex
A protein complex capable of cysteine desulfurase activity decomposing L-cysteine to L-alanine and sulfur. It belongs to a ubiquitous family of pyridoxal 5-phosphate (PLP)-dependent enzymes.
Identifier: GO:1990221
Parent terms: is a sulfurtransferase complex
Child terms with annotated genes: mitochondrial [2Fe-2S] assembly complex (5)
